Organism: Caenorhabditis elegans
Source: Gene Ontology annotations
Aspect: molecular function
Evidence codes: IEA electronic annotation

Genes annotated directly: enables, IEA (5):
- dot-1.4 (Histone-lysine N-methyltransferase, H3 lysine-79 specific)
- dot-1.3 (Histone-lysine N-methyltransferase, H3 lysine-79 specific)
- dot-1.2 (Histone-lysine N-methyltransferase, H3 lysine-79 specific)
- dot-1.5 (Histone-lysine N-methyltransferase, H3 lysine-79 specific)
- dot-1.1 (Histone-lysine N-methyltransferase, H3 lysine-79 specific)

GO term: histone H3K79 trimethyltransferase activity
Catalysis of the reaction: L-lysyl79-[histone H3] + 3 S-adenosyl-L-methionine = 3 H+ + N6,N6,N6-trimethyl-L-lysyl79-[histone H3] + 3 S-adenosyl-L-homocysteine. This reaction is the successive addition of up to three methyl group to the lysine residue at position 79 of the histone H3 protein, producing H3K79me3.
Identifier: GO:0140956
Synonyms: histone H3K79 trimethylase activity; histone lysine N-trimethyltransferase activity (H3-K79 specific); histone trimethylase activity (H3-K79 specific); histone trimethyltransferase activity (H3-K79 specific); histone-H3K79 trimethyltransferase activity
Parent terms: is a histone H3K79 methyltransferase activity
